Cell type: Mast cell, Peritoneal fluid
Species: Homo sapiens
Database: CellMarker 2.0
Cell Ontology: CL:0000097
Papers: Mass cytometry analysis reveals a distinct immune environment in peritoneal fluid in endometriosis: a characterisation study. BMC medicine 2020 (PMID 31907005)
Tissue: Peritoneal fluid
Condition: normal

Marker genes (2):
- FceRIα: experiment (PMID 31907005)
- KIT (KIT proto-oncogene, receptor tyrosine kinase): reported as CD117; experiment (PMID 31907005)
